# potassium ion leak channel activity (GO:0022841)

Organism: Homo sapiens
Source: miEAA, GO Annotations indirect mature

microRNAs (338):
hsa-miR-548h-3p, hsa-miR-4290, hsa-miR-181c-3p, hsa-miR-106b-5p, hsa-miR-6809-3p, hsa-miR-1302, hsa-miR-3665, hsa-miR-24-3p, hsa-miR-3157-5p, hsa-miR-513a-5p, hsa-miR-574-5p, hsa-miR-4322, hsa-miR-5589-5p, hsa-miR-6864-3p, hsa-miR-4789-3p, hsa-miR-1470, hsa-miR-6878-5p, hsa-miR-455-3p, hsa-miR-5703, hsa-miR-6775-3p, hsa-miR-6504-3p, hsa-miR-3199, hsa-miR-5196-5p, hsa-miR-548x-3p, hsa-miR-3116,
hsa-miR-552-5p, hsa-miR-7152-3p, hsa-miR-6776-3p, hsa-miR-548f-3p, hsa-miR-6780a-5p, hsa-miR-20b-5p, hsa-miR-7151-3p, hsa-miR-6833-3p, hsa-miR-550a-5p, hsa-miR-6766-5p, hsa-miR-3529-3p, hsa-miR-3621, hsa-miR-3613-3p, hsa-miR-6742-3p, hsa-miR-4524a-3p, hsa-miR-1284, hsa-miR-548ar-3p, hsa-miR-3682-3p, hsa-miR-423-5p, hsa-miR-3176, hsa-miR-6823-3p, hsa-miR-520e-3p, hsa-miR-302d-3p, hsa-miR-1233-5p, hsa-miR-34b-3p,
hsa-miR-4760-5p, hsa-miR-1291, hsa-miR-504-3p, hsa-miR-636, hsa-miR-30c-1-3p, hsa-miR-1343-3p, hsa-miR-9500, hsa-miR-6797-3p, hsa-miR-6818-5p, hsa-miR-138-5p, hsa-miR-6851-3p, hsa-miR-362-5p, hsa-miR-4668-5p, hsa-miR-675-3p, hsa-miR-5683, hsa-miR-3619-5p, hsa-miR-6793-3p, hsa-miR-1268b, hsa-miR-29b-2-5p, hsa-miR-6756-5p, hsa-miR-6836-3p, hsa-miR-574-3p, hsa-miR-5006-3p, hsa-miR-4446-5p, hsa-miR-4728-5p,
hsa-miR-623, hsa-miR-608, hsa-miR-1-5p, hsa-miR-548d-3p, hsa-miR-4270, hsa-miR-4296, hsa-miR-365a-5p, hsa-miR-6515-3p, hsa-miR-365b-5p, hsa-miR-578, hsa-miR-585-3p, hsa-miR-17-5p, hsa-miR-4793-5p, hsa-miR-564, hsa-miR-1260b, hsa-miR-4758-3p, hsa-miR-3672, hsa-miR-8052, hsa-miR-3180-3p, hsa-miR-6816-5p, hsa-miR-1199-5p, hsa-miR-1185-1-3p, hsa-miR-4516, hsa-miR-5696, hsa-miR-1827,
hsa-miR-6778-3p, hsa-miR-4755-5p, hsa-miR-432-5p, hsa-miR-5003-3p, hsa-miR-3180, hsa-miR-28-3p, hsa-miR-511-3p, hsa-miR-302b-3p, hsa-miR-5699-5p, hsa-miR-3922-3p, hsa-miR-4759, hsa-miR-3663-5p, hsa-miR-654-3p, hsa-miR-1913, hsa-miR-2115-3p, hsa-miR-335-5p, hsa-miR-328-3p, hsa-miR-6165, hsa-miR-372-3p, hsa-miR-619-5p, hsa-miR-302c-3p, hsa-miR-3913-5p, hsa-miR-6807-5p, hsa-miR-377-3p, hsa-miR-5580-3p,
hsa-miR-6787-3p, hsa-miR-520c-3p, hsa-miR-186-3p, hsa-miR-5011-5p, hsa-miR-6731-5p, hsa-miR-3190-3p, hsa-miR-4300, hsa-miR-548ac, hsa-miR-3122, hsa-miR-6076, hsa-miR-4646-5p, hsa-miR-302e, hsa-miR-8485, hsa-miR-6856-3p, hsa-miR-642a-5p, hsa-miR-6499-3p, hsa-miR-6783-3p, hsa-miR-7977, hsa-miR-372-5p, hsa-miR-6817-5p, hsa-miR-1236-3p, hsa-miR-211-5p, hsa-miR-4533, hsa-miR-6832-3p, hsa-miR-4731-5p,
hsa-miR-373-3p, hsa-miR-8085, hsa-miR-495-5p, hsa-miR-1910-5p, hsa-miR-4769-3p, hsa-miR-3065-5p, hsa-miR-4667-3p, hsa-miR-1207-5p, hsa-miR-550b-2-5p, hsa-miR-4757-5p, hsa-miR-371b-5p, hsa-miR-3184-5p, hsa-miR-4666a-5p, hsa-miR-340-5p, hsa-miR-6867-5p, hsa-miR-520h, hsa-miR-214-3p, hsa-miR-4514, hsa-miR-6752-3p, hsa-miR-4778-3p, hsa-miR-576-3p, hsa-miR-6873-3p, hsa-miR-550a-3-5p, hsa-miR-204-3p, hsa-miR-6788-5p,
hsa-miR-548ah-3p, hsa-miR-3941, hsa-miR-744-5p, hsa-miR-93-5p, hsa-miR-3650, hsa-miR-6817-3p, hsa-miR-487a-3p, hsa-miR-4789-5p, hsa-miR-4264, hsa-miR-602, hsa-miR-6751-3p, hsa-miR-6074, hsa-miR-190a-3p, hsa-miR-329-3p, hsa-miR-4434, hsa-miR-548am-3p, hsa-miR-5582-3p, hsa-miR-30b-3p, hsa-miR-6779-3p, hsa-miR-1185-2-3p, hsa-miR-548ae-3p, hsa-miR-567, hsa-miR-1271-3p, hsa-miR-302a-3p, hsa-miR-4537,
hsa-miR-29b-1-5p, hsa-miR-4469, hsa-miR-520d-3p, hsa-miR-6842-5p, hsa-miR-500b-5p, hsa-miR-3189-5p, hsa-miR-4753-3p, hsa-miR-1268a, hsa-miR-6752-5p, hsa-miR-603, hsa-miR-7110-3p, hsa-miR-512-3p, hsa-miR-383-3p, hsa-miR-548az-3p, hsa-miR-6883-5p, hsa-miR-7978, hsa-miR-5591-5p, hsa-miR-223-5p, hsa-miR-526b-3p, hsa-miR-6134, hsa-miR-4763-3p, hsa-miR-297, hsa-miR-498-5p, hsa-miR-4768-5p, hsa-miR-212-5p,
hsa-miR-4772-3p, hsa-miR-6779-5p, hsa-miR-130b-5p, hsa-miR-3924, hsa-miR-6716-5p, hsa-miR-1277-5p, hsa-miR-3119, hsa-miR-6890-3p, hsa-miR-4729, hsa-miR-149-3p, hsa-miR-302d-5p, hsa-miR-6814-5p, hsa-miR-342-3p, hsa-miR-30c-2-3p, hsa-miR-6726-5p, hsa-miR-3152-5p, hsa-miR-302b-5p, hsa-miR-6892-3p, hsa-miR-920, hsa-miR-154-3p, hsa-miR-616-5p, hsa-miR-2114-3p, hsa-miR-5590-5p, hsa-miR-3977, hsa-miR-221-5p,
hsa-miR-6722-3p, hsa-miR-2276-5p, hsa-miR-150-5p, hsa-miR-940, hsa-miR-548e-3p, hsa-miR-4747-5p, hsa-miR-6785-5p, hsa-miR-3609, hsa-miR-548z, hsa-miR-210-3p, hsa-miR-4680-5p, hsa-miR-3196, hsa-miR-5571-5p, hsa-miR-7-5p, hsa-miR-8061, hsa-miR-657, hsa-miR-548aj-3p, hsa-miR-3173-5p, hsa-miR-548j-3p, hsa-miR-8073, hsa-miR-373-5p, hsa-miR-6778-5p, hsa-miR-106a-5p, hsa-miR-520b-3p, hsa-miR-665,
hsa-miR-4252, hsa-miR-129-5p, hsa-miR-1322, hsa-miR-601, hsa-miR-124-3p, hsa-miR-6516-5p, hsa-miR-6840-3p, hsa-miR-6825-5p, hsa-miR-6732-5p, hsa-miR-6808-5p, hsa-miR-7110-5p, hsa-miR-4663, hsa-miR-4487, hsa-miR-4428, hsa-miR-761, hsa-miR-3689d, hsa-miR-20a-5p, hsa-miR-3689a-3p, hsa-miR-1273h-5p, hsa-miR-362-3p, hsa-miR-887-5p, hsa-miR-6749-3p, hsa-miR-218-5p, hsa-miR-548ah-5p, hsa-miR-519d-3p,
hsa-miR-6878-3p, hsa-miR-7161-3p, hsa-miR-33a-5p, hsa-miR-6889-3p, hsa-miR-548bb-3p, hsa-miR-586, hsa-miR-520g-3p, hsa-miR-3691-3p, hsa-miR-4438, hsa-miR-6799-3p, hsa-miR-3689c, hsa-miR-939-3p, hsa-miR-6744-3p, hsa-miR-4265, hsa-miR-6852-5p, hsa-miR-1909-3p, hsa-let-7f-2-3p, hsa-miR-520a-3p, hsa-miR-6754-5p, hsa-miR-548aq-3p, hsa-miR-661, hsa-miR-4284, hsa-miR-4707-5p, hsa-miR-324-3p, hsa-miR-548a-3p,
hsa-miR-6851-5p, hsa-miR-3189-3p, hsa-miR-3689b-3p, hsa-miR-6893-5p, hsa-miR-3149, hsa-miR-4298, hsa-miR-204-5p, hsa-miR-1306-5p, hsa-miR-1253, hsa-miR-4441, hsa-miR-371a-5p, hsa-miR-2116-3p, hsa-miR-4651
